Gene list: small GTPase mediated signal transduction (GO:0007264)
Species: Drosophila melanogaster
Database: FlyEnrichr library GO Biological Process GeneRIF
Set type: genes linked to the term through PubMed papers that mention both

Genes (16):
Akt eEF1gamma Rab11 wg hh Rab2 Rac1 Sema1a Sumo Moe gig RhoGAPp190 Rab5 pbl Doa Vav
